VSX2
Homo sapiens, Harmonizome dataset JASPAR Predicted Human Transcription Factor Targets 2025

visual system homeobox 2. This gene encodes a homeobox protein originally described as a retina-specific transcription factor. Mutations in this gene are associated with microphthalmia, cataracts and iris abnormalities. [provided by RefSeq, Oct 2009] (NCBI Entrez Gene Database, 338917)

Link: https://ncbi.nlm.nih.gov/gene/338917
Set type: transcription factor
Association: target gene-transcription factor associations predicted using known transcription factor binding site motifs
Measurement: association by computational motif search

Genes (1687):
AKAP17A, H4C15, OR4K17, PRR20E, LIPI, H3C7, OPN1MW3, COPS2, API5, ITGA10, KLB, WDR76, CD200R1, TAAR8, COL28A1, OR4Q3, DOT1L, DDI2, HTR3E, PP2D1, SLC5A12, OR4K5, MFAP1, KIF2B, CCDC172,
DUXB, TRAFD1, GRID2, TRIM6-TRIM34, RRH, H2BC4, DORIP1, OR5AL1, DMXL1, ZC3HAV1, CPA4, SCPPPQ1, THBS2, OR4E2, SPRYD4, GPR141, CST8, OR10K1, OR8H2, OR2L5, SMARCAD1, EVI5, SLC15A5, CMKLR2, ETFRF1,
ZFAND2B, OR8U1, FGF12, CANT1, DUSP28, MS4A1, OR5L2, CPNE2, NPVF, ZNF117, ERV3-1, SRI, ZFHX4, ZNF519, ASMT, LYG2, CD163, OR10R2, PMF1-BGLAP, GFRA1, SNRPN, OR5AR1, CLEC7A, AGPAT5, FCRLB,
OR5AC2, RNLS, OR10G8, NAALAD2, FMO4, DDX60L, GPHRA, MALRD1, TDRD15, ARTN, DEFB112, MIURF, AGR2, VN1R5, CHGA, SLC26A3, CDC14A, CXCL10, OR4N5, OMD, METAP2, RPL36, ZMPSTE24, PDK4, MRPL48,
SMTN, HECA, OR5L1, DEFB130A, GOLGA1, MINDY2, DTHD1, DNAI7, GOLGA8N, RFPL4AL1, FCER1A, RIPOR1, VPS72, GSTA1, MPV17L, MEF2C, CLEC17A, L3MBTL1, ABCB1, FYCO1, FRMPD4, SCYL2, CPA5, NIPSNAP3A, ETNK1,
NME9, METTL2B, RRAGB, ALG10B, PDE8B, DEFB130B, MYH1, UBN2, OR10K2, SSU72L6, TRIM64, MYH15, DEFB107B, COL14A1, OR1C1, GABRG1, HRNR, RBM33-DT, CASP10, ETFBKMT, POLR1A, CTR9, TUSC3, SFTA2, OR4K2,
NEO1, ZNF267, GTPBP1, GPR87, GABRA1, MSR1, GPA33, MACC1, FABP9, SEMA3C, OTOL1, ZFP37, TPBG, PRAMEF26, TRPA1, HECTD2, UFM1, OR2L8, CYP7A1, SLCO1B1, ATP12A, ZNF664, MFN1, PCDHA10, CRYBG1,
DBR1, CENPF, GYS2, PNN, PCDHGB3, PAMR1, KRTAP6-2, HEY2, CCDC152, SOSTDC1, ASPN, OR52N4, OR10AG1, ZCCHC13, SEH1L, ADAM20, SAMD9, TRIM40, ST8SIA5, OR2A1, CCDC175, PGC, OR13A1, OR1L4, ERMN,
NDST4, LPAR4, ACSS3, OSTN, TEX50, ZNF728, MAGED4, MAGT1, OR4P4, DAND5, USP43, OR2J3, ADGRL2, SPTA1, TAS2R9, GLIS3, WFDC11, VDAC2, ARHGEF26, VCX3B, SPRR2E, TRIM49D2, OR2M2, RBM27, RAPGEF3,
TATDN2, PRR23D2, CFAP126, GCM1, VWA2, RFPL1, CFHR3, OR5D18, DLC1, EYS, DRD3, FPGT-TNNI3K, NOX5, PNKD, ABCA6, KLRF1, KLC3, LYPLAL1, KCNJ16, SSU72L3, AKR1C1, ANKEF1, SACS, VCL, OR14L1,
BABAM2, DRAXIN, PPM1A, CLDN18, SLC39A12, RFPL4A, CACNG8, TRIP4, PCLAF, GJE1, MIPEP, FNDC7, CLCN5, APBB1IP, GSTA2, IMMP1L, PTP4A1, GMNC, OR8S1, ZRANB1, CAPN7, DEFB114, OR2L13, SLCO1B3, CLPSL1,
ZBTB8A, SLC38A1, FOXC2, UBA3, OR4F17, FAABTP, ASB11, GOLGA8T, GOLGA8H, GOLGA8J, H4C7, FGL1, OR13G1, LHX8, TSPAN33, OR4C6, ZNF536, TMEM225B, CTIF, CNTNAP2, REPIN1, NDNF, ASB14, EHF, SLC35G1,
IGSF6, LRRN3, PEX7, CD200R1L, MRNIP, GFRAL, ENTHD1, ZNF784, BUB1B-PAK6, MYL7, CD300E, OR7C2, OR2L3, METTL2A, VSIG2, TNPO1, BRINP2, TRAPPC3L, SEMA4B, CSNK2A2IP, OR8B3, NOX3, CHIC1, TGFB1I1, OR7A5,
OR7C1, CCDC54, ERMARD, DYNLT2, CRYAB, FABP2, RNF222, FKBP14, OR4K14, OR2AP1, MAPRE2, APOOL, CLDN12, TRIM49C, IL38, GABRG2, KCNJ2, TNFAIP3, CLDN14, SMARCA4, TRIM51, OR9I1, ZNF195, SMC4, PRPSAP2,
OR8K1, KIAA0408, RASSF6, SLMAP, C8B, MPG, PCDHGA5, OR52N5, H2BN1, HLA-DQB2, COL4A6, COL4A5, OR2G3, KRTAP21-2, SLC25A46, ZKSCAN3, FPR1, ESM1, ABRACL, PLN, ERMP1, OR4L1, CR2, TMEM126A, KRTAP15-1,
ZNF124, CRB1, HGD, SLITRK4, CYLC2, SPDYE8, PRAMEF9, GNG11, PM20D2, OR2D3, RGS1, ALG13, ANO3, BMP10, B4GALNT2, CREB5, ALMS1, CTNNB1, CYLD, CUBN, IQCJ, RNASE9, MSX2, FUT2, PAPOLG,
OR2G6, DMAC1, OOSP1, RAD54L, TBC1D13, TMPRSS11D, PMEL, HJV, CTAGE8, EPYC, LGALS9C, YY2, IL31RA, NEBL, MYPN, COPS3, ADAMTS19, IL18, TRIM48, SLC11A2, TCIM, TAS2R10, TMED7-TICAM2, GYPE, IGSF23,
FMO3, TMPRSS11A, GABRR3, SLC22A7, ZNF737, LY86, KRTAP22-2, TMEM167B, CHAMP1, AMTN, OR6C2, GASK1A, OR2T33, EED, CDC42EP3, POLR3F, DEFB105A, MARCKS, TRIM22, POP5, GDA, SORBS2, COLEC10, KIAA1586, ZNF585A,
BPIFB6, IFT88, OR5H6, HSD17B12, AP1AR, OR5I1, SLC9A4, IFNG, KLRC2, IMPG1, PCYOX1, GPR15, GRWD1, NPFFR2, SEMA6A, ZBED1, EMB, FETUB, STK31, OR8G1, OR4N4, PRKG1, CNOT2, OR51T1, PPP1R36,
SS18L2, FOXO4, PSMA7, ZNF596, TSLIG3B, SEC24C, MPZL3, UPF1, PRMT1, SZT2, MED8, PFKM, TAS2R39, GPR21, OR51L1, ATG7, ATXN7L3B, MPP2, CYP2C8, CSRP3, PTPRC, ATP13A5, DPY19L4, GP6, GPR160,
ZNF235, ADH6, RFTN2, DHDH, ITFG1, SOAT1, OSTC, INPP4A, OR6K6, OR2M3, OR13D1, FAM47B, RUBCNL, SP140, RPS24, RNF10, CDC37L1, OR1Q1, RAB11A, DCTN3, OR4C15, GADD45A, KRTAP2-3, MNS1, CD163L1,
CFHR4, PHF24, CFH, ENPEP, TRIM74, CCL25, P2RY8, JAGN1, MSS51, BDH1, TMEM218, NFKBIZ, PI3, RAB3C, SPAST, OR4Q2, MS4A2, C1QTNF1, GLMN, GOLGA8B, CDK10, OR5D16, PTPRZ1, LRRC37A2, FMN2,
TPCN1, DRC10, TFAP2D, IFT54, ATL1, RIPK2, MAF1, PCDHGC3, LGALS3, MRPL3, CETN3, CASP4, RNFT1, DSCAM, OR6N1, ATXN3L, WDR3, POT1, KIR2DS4, PLPPR5, TRIM39, STX19, COQ10B, KRTAP10-11, OR2B6,
MED17, CAMLG, IL33R, IL18R1, SPINT4, HSD17B11, ASB15, GALNT5, TRMU, TBK1, GABRA2, DEPTOR, RPAIN, OR52B6, GP2, RPS23, TANK, GTF2IRD1, RAB25, CRB3, ABCA10, CCDC144A, PRPF38B, NRXN1, OXT,
PPP4R4, ACRV1, CISD1, PCCB, PLSCR3, KCNMB3, DEFB113, OR13C5, LRRC39, UGT2A1, TRIML2, UBE2E3, EXOSC10, OR52E4, TARP, POLR2J3, MITF, PCDHGA2, MYH8, COPS4, KRTAP13-1, ACSM2A, TMPRSS15, GALM, BARHL1,
PCDHB11, PLXNA4, GALNT1, SPATA45, ZFC3H1, GABPA, NEDD1, GORASP2, MRPL19, NFATC2IP, DYTN, CYP3A7-CYP3A51P, THAP6, AOC2, OR13C2, MID2, KCTD6, LEAP2, APH1B, PCDHGA6, ARHGEF7, LCE1D, CYP4B1, NPL, DEFB108B,
PNLIPRP3, LCE3C, CXCL9, SCAF1, ERVV-2, OR7E24, FKBP7, CDH19, SCO1, OR8H3, GRIA1, ZMAT4, SAMD9L, DLX1, CHCHD2, CDKL4, CSN1S1, TAAR9, TRPM8, IFNAR1, STAM, SPRY1, OR10G7, TNFRSF11B, DBF4B,
LUZP2, DUSP12, CXXC4, ASB4, UNCX, OR6Y1, TPX2, OR2L2, SERPINC1, FAM216B, FANCC, FAM240A, FERMT3, ANKUB1, ZNF879, ELK4, ILDR2, MAEL, GGA1, SLC38A9, HLA-DOB, KRT222, CMC2, LDHD, TMEM63B,
LRRC70, SALL4, ZBBX, PITRM1, HESX1, VANGL2, FAM47E-STBD1, POLM, LCE1F, POLR1B, LYRM7, ZSCAN30, RMDN2, OR4M2B, FAM240B, OR5T3, OCLN, TSPAN19, SULT1E1, LRRIQ1, NDEL1, C6orf89, GJA8, PTPRQ, OR10G3,
OR13C4, IMP4, SPATA13, RNF125, RNASE7, DEFB103A, OR56B2, OR10A3, CR1, MSL3B, OR5D3, GNG12, PIN4, GPR52, FAM177B, GNE, PRR27, ADAD1, OR4N2, SIN3A, SCHIP1, ZNF410, ADAM2, TMPO, ECM2,
PARP1, IL17RD, ABCA9, LAMA4, DPP6, PROP1, EVA1A, NANS, MANBAL, DHRS9, DDX27, TRIM13, RYR1, RPS8, OR9G9, WDCP, MAP2K7, CFAP73, TNKS, IL22RA2, NPIPB6, VHL, GUCY2D, SSU72L5, CHD1L,
HSPB3, ZNF738, OR14A2, EIF4G1, ZNF559, TPTE, OR10H4, LITAFD, BMPER, MRFAP1L1, CSDC2, CRISP2, REXO2, B3GNT4, AK5, ZBED3, SNX12, ELMOD1, CATSPERB, GLYATL3, ERC2, GIMAP2, OR2T11, STRADB, OR5F1,
OAZ3, DHX30, AIMP1, NIT1, PFDN2, TMEM202, ZNF595, GNAO1, TLR10, DDX46, BRD3OS, DEFB119, CCNJ, MMP10, PITX2, LSM8, SNRNP48, RCBTB2, CCDC192, HTN3, ITGAV, STARD3NL, NDUFA8, OR14J1, GSTA5,
PCGF6, NKAPL, DNM3, PLXNC1, ALDH1A3, DLAT, LOC101928965, PITPNC1, KLHL41, CELA2B, SLC13A1, BCAS4, NUP133, ADAMTS13, TAS2R7, IL17F, HERC5, RNASE12, NR3C1, CAV2, ARL6IP6, CD9, MMP12, KRT23, NKAPD1,
VAPB, ELP4, PSKH2, SAYSD1, RNF133, BAZ1A, THADA, PALMD, KLRC1, HLA-DMB, FLG2, ADH7, S100G, TOR1AIP1, SPINK13, CAPZA2, TIPARP, CLCN3, FCGR1A, RARS2, ORC3, TCERG1, COX6C, BCAS2, MRO,
PCDHA5, GLRB, FBXO45, ZNF677, NEUROD6, CPLX4, FOLR2, ZNF107, CORT, ABCC9, MBNL1, LCMT1, ZNF304, DEFB110, OR4D10, SDC2, TMEM252, CTNNA3, FRG2C, SLC24A4, SLC9A9, HLA-B, SMU1, MC2R, CCZ1B,
IMPG2, FAM221A, MOCS2, KLHL12, ZNF445, KRTAP22-1, H2AP, INPP1, ROCK2, KCTD20, PXT1, PIGT, MUC3B, CCL15, PCDHB6, BTN3A3, ANKRD30B, LMBRD1, ERVV-1, TBX19, RNF180, ITM2B, HMSD, IDO2, OR51M1,
EI24, GIMD1, ATP11C, PDHX, ZNF789, OCRL, HBZ, ARHGAP33, IFIT1, ZFP2, PRXL2A, EVI2B, UBQLNL, WWTR1, MORF4L2, SPATA31F1, TDRKH, TM4SF4, TSPAN6, LRRC69, GPRC6A, UGT1A3, GZMH, IL15, MSRB3,
KRT24, NBPF19, STS, KRTAP2-2, PCDH10, ACSM4, CENPVL1, NMUR2, PABPC5, PBRM1, ERCC1, TMEM176B, NPIPB11, COX15, CFAP36, BPIFA3, PKN2, WDTC1, ISOC1, FOSB, MYO16, FCRL5, CREBRF, H2BK1, TMEM39A,
POGLUT1, GARIN1B, LDB2, MYRFL, OR4N4C, PLGLB2, VLDLR, PKP2, GAREM1, ZNF396, CLEC12B, CACYBP, TAS2R3, TYRO3, UGT1A4, GCG, FSTL5, EIF4H, IL33, BLK, GLYAT, DCBLD1, OR11H7, LURAP1L, ATG5,
HMMR, ZNF480, RPL30, KLRK1, RIPOR3, RCC1, MARCHF2, GSPT2, TOGARAM2, HELT, ATF6, ECT2L, AAR2, GALNT18, USP18, KLHL28, OSBPL9, CDK5RAP3, SMIM18, IL12B, S1PR1, TFEC, ARID1B, TMEM165, UQCRHL,
PYROXD1, RBL1, CDC42SE2, CEACAM21, TAX1BP1, WFDC3, OR5T1, FUNDC2, DNTTIP1, SCG3, SLITRK5, DCLRE1B, AKAP6, FRMD4A, GAPT, KLF7, ALOX15B, UBR3, PBX1, NPIPA5, OR2A7, CBLN2, TMC5, INO80B, TNRC18,
NCAM1, BMP4, SERPING1, MTG1, CTLA4, PREX2, KRTAP4-8, NME5, PIK3C3, FDCSP, GLIPR1, IGSF5, SLC25A5, INVS, SEPTIN14, SULT1B1, H3-3A, TYR, PRP4K, GJA9, CYRIA, XKR9, LDHB, LACTB2, CD2AP,
PATE4, MTUS2, NDUFAF5, IL17B, OR5A2, RBM46, TNNC1, TRIM50, NSG1, ASB12, STAC, DDIAS, SQOR, RNF139, CD83, THSD1, MYO1A, RASSF3, VPS26A, TSGA13, NSMCE1, LRIT3, PLEKHF2, EPGN, DFFA,
JAM3, HAO1, OR52P1, SGK3, MRPS33, KRABD5, NPIPB7, SMPDL3A, SRBD1, GANC, ZNF880, PLEKHG7, TASOR2, ADGB, ZNF681, PRRX1, ZEB2, OR6K3, IQCB1, FABP12, DMAP1, SLC2A2, SELENOI, ZNF2, RXFP2,
ASXL3, MS4A3, FCRLA, HHAT, ZNF551, SLC25A44, PLIN4, SPSB1, STIL, CNOT8, MGP, MEPE, NWD1, DPPA4, TRNAU1AP, JMY, CFAP54, C1S, LARP4, UFC1, DMGDH, OR52H1, PLCXD3, SGSM1, NUP205,
ARHGEF33, PIP5K1A, ANKRD42-DT, OR1L6, PTX3, RSPH14, LMNTD1, BPIFC, STEAP2, RALGPS2, DYRK1A, SPATA7, SEMG1, XTBD1, OR52J3, NME4, SYNGAP1, NECTIN3, OR52E5, NRDE2, PLA2G4A, NUSAP1, TECRL, DAPK1, OTP,
FAM47C, KLRC4-KLRK1, TRIM77, H2AC4, SPATA6L, KMT5C, ATG10, FANCB, HYAL4, MOSPD2, RTRAF, LINC02610, SUGCT, CERKL, ICOS, NR2F2, BCS1L, TMEM53, LTBP4, SATB2, IFNE, FBN2, TBX5, PPIG, MYH4,
GABRR2, CACNA1D, MON1B, PTPN11, HOOK3, LMO3, SCGB2A2, DEGS1, PHF11, GSX2, GDPD4, DSG1, EQTN, KL, SMR3B, SNRNP70, UGT2A2, ZCRB1, TENT2, DPH2, PRODH2, RBMXL2, MAGOHB, NLGN3, NUP214,
ARL4D, MEI1, COX7A2L, RRN3, IFNW1, GNAT3, UPRT, IL1RAPL2, RHOF, MACROH2A2, PLAAT4, LARP1B, KCTD4, RHOH, XIRP2, ST8SIA2, CCDC178, MED27, FSIP1, TM9SF4, ARHGEF9, IFITM3, OR2A14, DCTN6, EPC1,
IL20RB, KCTD3, MYH10, ARHGAP24, CFAP65, HIF1AN, SEC61A1, ARMCX3, PNPO, WDR64, CRH, SPNS1, PSMB6, RAB9B, VPS41, H3-4, SIDT1, GPR65, AMER3, IFNA21, DHRS7B, PACRGL, OR10G9, TREML1, TAF1D,
CEP97, SEC23A, WIPI2, SPMIP10, PRAMEF7, AMELX, BCO2, VPS35L, DNAJB4, MAGEA8, KCNN4, CFAP91, ZNF658, ACTR3B, PCBP4, STT3A, NUP85, CCDC9, TRRAP, MAPK15, HLA-E, ZFYVE19, DHTKD1, SLC28A2, SLC3A1,
ARHGEF15, CMTM7, MTMR14, PCCA, CEP85, ANTXRL, MROH2B, SCN3A, CCR2, C3AR1, OR14C36, APOH, DTNA, PRRC2C, TNFSF15, IFT22, OR6C6, ROS1, SH2D3C, TAS2R8, EXO5, REG3G, NOSTRIN, NOCT, TUBB6,
AP1M1, SLAMF7, ANO5, RALGAPB, HNRNPM, UPB1, MS4A5, UBXN2B, MSANTD5, TTC8, CRYGC, GDAP1, POLR3G, TAFA4, PBLD, CTC1, SLC14A1, PFAS, SGPP2, GUCA1C, ZPBP, MAP3K11, ACY3, EIF5, MED7,
SLC22A14, DIDO1, FBXO40, KERA, COMMD3-BMI1, KRT28, OR4K13, LY6G6F, PSMC2, IRAK2, TMEM144, PLAAT2, MMP1, CPHXL, FSHR, TMEM156, KCTD5, CCL18, BTNL2, DKK2, KNSTRN, RAB43, ANKS1A, TAF11, OR1L3,
PROX1, H2AC11, TMC1, CHCHD1, WWC1, COX10, TOM1, ZNF559-ZNF177, USP8, OR12D2, NNT, DNAJC8, RPL6, UBAP1L, CNGA3, CYLC1, SERTM2, UPK1B, DNAJC15, FAM186A, FYB1, CT83, TLX3, MALT1, SRSF8,
KRTAP4-9, LOC100996750, UBE2NL, NAXE, SPAM1, DTX4, ALDH3B2, PIGG, ZNF721, HOXA2, OR11H4, BCL6, SH3BGRL, POTEF, HMGN5, CA14, GZMA, CFAP299, ZNF534, PEX19, SRPK2, NUP107, SLC27A2, SYT4, NUP155,
PNRC1, SWT1, ADPRM, PTCH2, OR6C65, KGD4, RHCE, ACOT6, SAA2, WFDC6, ZNF91, ZNF263, ZG16, TNP1, FOSL2, ISCU, PRAMEF14, SPATS1, RAB33B, SLITRK6, SMAD9, UVRAG, PTPMT1, THEMIS, COL5A2,
BDNF, ATG4C, RGL4, OR10H3, CLEC9A, OR1A2, NASP, THSD4, PRRG4, POLG2, INTS6L, OR56B4, ADH1A, BMERB1, NEB, TRHR, RPS27, CLCA2, EML6, HADHB, KLRC4, CDIN1, TXNIP, RBM17, SUB1,
JADE1, RAPGEF2, COG3, ABLIM3, KRTAP20-2, EOMES, TGM3, ZNF311, MAP9, IGSF9, SUMO4, GALNT15, NLRP11, TRMT11, KLHL8, FEZF2, UGT3A1, MTLN, RSU1, RBBP6, PCDHA7, TMEM17, SNX7, DPRX, SRFBP1,
OR10Z1, SMIM35, MDM4, CORO1A, HORMAD2, ACP5, PPM1B, ATP5F1D, RDH13, SUMF1, NDST1, MIA, NR2F1, LUC7L2, FOXN3, PYDC2, IBSP, UBASH3B, TDO2, CD1E, PIK3C2G, CWC22, PRAMEF15, SSUH2, FKBP9,
EEF1AKMT4-ECE2, CPA6, SFT2D2, AFG1L, PPID, RAC2, BRMS1L, FBXO25, G6PC3, PCDHA1, OBI1, LIMK2, NEU2, TFAP2B, PAK4, CNGB3, VPS45, TMEM244, TEK, LECT2, STAT2, MYCN, TRIM64C, P2RY12, KRTAP19-5,
PEX39, VMA21, TRAK2, HSBP1, RPA3, CERS2, RNF185, TEX13D, RNF17, VXN, MKLN1, NOXRED1, LRRC49, GNRH2, TMEM176A, FANCM, AMBN, AKR1E2, CFAP206, RHAG, RNF11, NEIL1, IREB2, UBR1, STK32A,
UGT1A1, KRTAP7-1, RPS3, ABHD5, HRH4, NAIP, GXYLT2, PCNP, CP, GNG2, SPINK1, PHEX, MROH9, ZNF84, DKK1, CHAC2, OR2H2, ALDH8A1, FRK, TMPRSS4, FUT1, GNRH1, FGF21, KDM4A, APOBEC3C,
ATP5PB, OR3A2, MNAT1, OR1R1, PNLIPRP1, PRIM1, PDCL3, GTF2E2, CHMP1B, PDSS1, TMEM102, TMEM236, SPZ1, GALNT14, TPH2, OR4C16, LIPM, OSBP2, DPY30, CD70, TNRC6A, B3GNT6, F13B, TBXAS1, XIAP,
OR6N2, ACSF3, RSL1D1, DAZL, TIGAR, SUN2, DNAL4, MPHOSPH8, MEI4, NR5A2, GTF2H2C, TGIF1, NFIA, YPEL5, CPM, SLC25A24, DSG2, KRT39, ZBED6, KRTAP27-1, ZC3H11A, SCYGR1, PARP15, PLEKHG5, CLDN4,
ARL8B, CEP44, PPIAL4E, AMOTL1, ZNF17, EXD2, IL18RAP, AARSD1, CXCL13, ADAP2, ATP10B, TEFM, CABCOCO1, KRTAP3-2, GABRP, DEFB134, ATP6AP2, PCYOX1L, SAMD7, NLRP2B, GUCA2A, KPLCE, PSMB2, EPCIP, PPP1R3C,
INO80C, ZSCAN5C, KRT35, AADAC, SNX10, OR7D4, OR6P1, CENPO, TARBP2, ZNF485, TGFBR1, NREP
